Organism: Rattus norvegicus
Source: miRecords validated targets

Validated targets (1):
- Nr3c1 (nuclear receptor subfamily 3, group C, member 1): PMID 19131573

microRNA: rno-miR-18
